Gene set: membrane invagination
Species: Homo sapiens
Database: Harmonizome dataset GO Biological Process Annotations
Description: The infolding of a membrane, resulting in formation of a vesicle. (Gene Ontology, GO_0010324)
Link: http://amigo.geneontology.org/amigo/term/GO:0010324
Set type: biological process
Association: gene-biological process associations from curated gene annotations
Measurement: association by literature curation

Genes (23):
ATG9A, FCHO2, GULP1, CHMP4A, THBS1, ELMO1, AIF1, CHMP2A, RAC1, ABCA1, MFGE8, MYH9, SNX3, DOCK1, ATG7, GSN, FCGR1A, BIN2, HGS, XKR8, FNBP1L, FCER1G, VAMP7
